Organism: Homo sapiens
Source: Harmonizome dataset Pathway Commons Protein-Protein Interactions
Set type: interacting protein
Association: protein-protein associations from low-throughput or high-throughput protein-protein interaction data
Measurement: association by data aggregation

Genes (20):
- ARNT (aryl hydrocarbon receptor nuclear translocator)
- BTG3 (BTG anti-proliferation factor 3)
- FOXM1 (forkhead box M1)
- HDAC1 (histone deacetylase 1)
- HIF1A (hypoxia inducible factor 1 subunit alpha)
- MDM2 (MDM2 proto-oncogene)
- MVP (major vault protein)
- NEDD9 (neural precursor cell expressed, developmentally down-regulated 9)
- NFKB1 (nuclear factor kappa B subunit 1)
- NPM1 (nucleophosmin 1)
- PML (PML nuclear body scaffold)
- PRKAB2 (protein kinase AMP-activated non-catalytic subunit beta 2)
- RELA (RELA proto-oncogene, NF-kB subunit)
- RIMS3 (regulating synaptic membrane exocytosis 3)
- SP2 (Sp2 transcription factor)
- TERF2 (telomeric repeat binding factor 2)
- TERF2IP (TERF2 interacting protein)
- TNXB (tenascin XB)
- TP53 (tumor protein p53)
- TRAF2 (TNF receptor associated factor 2)

Set: BANP
BTG3 associated nuclear protein. This gene encodes a protein that binds to matrix attachment regions. The protein forms a complex with p53 and negatively regulates p53 transcription, and functions as a tumor suppressor and cell cycle regulator. Multiple transcript variants encoding different isoforms have been found for this gene. [provided by RefSeq, Mar 2010] (NCBI Entrez Gene Database, 54971)
Link: http://www.ncbi.nlm.nih.gov/gene/54971
